Organism: Homo sapiens
Source: Harmonizome dataset GO Biological Process Annotations 2023
Set type: biological process
Association: gene-biological process associations from curated gene annotations
Measurement: association by literature curation

Genes (10):
ZBTB7B, SMURF1, EDA2R, ITGA6, VAX2, KRT6B, STX2, AMER2, LHX1, ITGAM

Gene list: ectoderm development
The process whose specific outcome is the progression of the ectoderm over time, from its formation to the mature structure. In animal embryos, the ectoderm is the outer germ layer of the embryo, formed during gastrulation. (Gene Ontology, GO_0007398)
Link: http://amigo.geneontology.org/amigo/term/GO_0007398
